Organism: Rattus norvegicus
Source: miEAA, GO Annotations indirect mature

microRNAs (11):
rno-miR-494-3p, rno-miR-433-3p, rno-miR-99a-5p, rno-miR-155-5p, rno-miR-206-3p, rno-miR-203a-3p, rno-miR-200a-3p, rno-miR-29a-3p, rno-miR-19b-3p, rno-miR-29b-3p, rno-miR-150-5p

microRNA set: blood vessel development (GO:0001568)
